Organism: Homo sapiens
Source: GenCC gene-disease validity submissions

Genes (1):
- MED12 (mediator complex subunit 12): strong (x-linked, Labcorp Genetics (formerly Invitae)) PMID:23395478 PMID:24715367; supportive (x-linked, Orphanet) PMID:23395478

Disease: blepharophimosis - intellectual disability syndrome, MKB type
Identifier: MONDO:0010477
